# hsa-miR-4753-5p

Organism: Homo sapiens
Source: Harmonizome dataset TargetScan Predicted Conserved microRNA Targets
Set type: microRNA
Association: target gene-microRNA associations predicted using conserved miRNA seed sequences
Measurement: association by computational motif search

Genes (539):
CNOT7, NUMB, CDH11, AFG1L, LCLAT1, ARHGEF3, LMNB1, SDC2, KMT5A, SLC41A2, MAP4K3, ELAPOR1, BCL2L15, ZNF654, DST, VDAC3, VDAC2, EFHD2, RAB27A, CPSF2, TBC1D14, GRAMD1C, RCAN1, HDLBP, GRM5,
UNC5A, GAS2L1, RAB8B, EYA1, PRPSAP1, CPNE8, TOX3, SLC31A1, RPGR, SLC25A1, ARPP19, CKM, RANBP17, OTULINL, BNIP3, ABRAXAS2, RFX1, ORAI1, PBX3, ABHD12, SOCS6, CFAP161, BCLAF3, ATP8A2, LARP4,
LRP10, SDR42E1, PTPN7, RSBN1, CRYBG1, SYN2, PCARE, RHOJ, FYCO1, ETS2, UBE4B, EPHX2, MAP6, NAIF1, MEX3B, CDK2, NHSL3, TMEM164, NAMPT, DHX40, NLGN1, TEF, DHX15, MAPRE1, GAB1,
NBEAL2, FOXK2, RGS2, NUFIP2, DCBLD2, ZBTB44, ARL8B, B3GALNT2, FAM53B, RAB5B, TMEM200B, SPRY3, RNF13, PCGF5, BRWD3, TENM4, LLPH, ZBTB20, PIEZO2, DEK, MBNL3, IARS1, LYSMD1, RHOBTB1, GRPEL2,
KCNK10, ZFX, RHOA, IGDCC4, PDXP, KICS2, PJA2, AGFG1, USP51, RFC1, NEO1, FKBP3, ATP8A1, BCL11A, SREK1, USP8, DENND11, CEP350, RPP14, CCNL2, SUB1, ATF7, OSBPL5, ACSL1, TSC22D2,
ENDOD1, JAGN1, RPS6KA1, GNAO1, SEPTIN9, PDGFC, ZFY, HADHB, TRIM39, BFAR, PRRC2B, LCOR, PDIA6, FOXO4, ZEB1, ANKFY1, ESCO1, RAB21, ZDBF2, FBXO42, LHX6, ADIPOR2, MTMR3, ZNF24, DYRK1A,
SOS2, REEP1, IGF2BP2, FBXO9, SMARCA5, NEBL, HDAC2, SHROOM4, KCTD7, SYNJ2BP, ICA1L, SPTLC2, CD47, JOSD1, APPBP2, TNS3, DCAF10, HMGA1, CAB39, MPZL1, PIP4K2B, OCRL, ZXDA, TRHDE, PLPP3,
ZNF133, KCNQ3, WDR82, FGF5, ZBTB18, FMO2, STX3, JARID2, ZNF451, PPP1R12B, UNC5D, DBNDD1, KDM6B, PABIR2, COL23A1, NIPA2, G6PC2, MSANTD3-TMEFF1, MAN1A2, TMEM108, SPOPL, ARHGAP35, TMEM151B, JCAD, TRIP11,
DDX5, TMEFF1, TTC28, RAB37, PPM1D, WDR59, ELF4, ABHD17B, KLHL24, NUDT10, UBQLN4, PTBP2, BTG1, CDC23, EIF4E3, TBX15, DDX52, CELF3, MINK1, BDNF, MYO6, FLI1, LYRM7, RXRB, PPFIA1,
NICN1, SHC1, MAGI3, FAM120C, SNRPB2, NAA50, KLHDC10, CCSER2, GNAI3, TAF4, GP2, AHI1, CNGA2, KLF11, FBXO45, FBN1, TBC1D5, GMCL1, EPAS1, LIMA1, TPP2, CD2AP, ATXN3, TIMP2, KIF1B,
NR2E1, CDC42BPB, LIF, NKAPD1, ONECUT2, PGAP2, QRICH1, SLC71A1, BRK1, TSPAN13, RNF40, DTNA, EPHA7, SENP1, CNR1, RAF1, NTRK2, BTF3L4, B3GNT1, DCUN1D5, ARRDC3, ST3GAL3, ZFP3, SFXN5, RFX2,
IPO9, ELOVL1, ZNF236, MIP, RS1, FBXO2, SASH1, TES, ZNF280C, NDST3, NAPEPLD, FCSK, B4GALT1, DDI1, PODXL, ZNF324, TMEM25, TCF12, WWC1, PARD3, ADRA1D, SPAST, IGSF8, DIPK2B, DAGLA,
PLP1, KMT5B, LSM10, CCDC71L, PDE10A, PDE3B, PPFIA2, KLF13, PPP1R12A, CDK2AP2, OPRK1, STC1, CDC14B, PCSK7, OPA3, JPH4, MIGA1, TBC1D1, ADCY2, TFRC, CDHR3, CHD3, RAD51D, CRTC1, NHEJ1,
CDH6, ST6GALNAC4, CDK19, CFL1, CBX5, STRBP, SLAIN2, RNF34, RNF4, XYLT1, IRF1, PIGN, RPS6KB1, DIXDC1, USP9X, KIF13B, OXSR1, SMIM12, ERLIN1, SORBS3, AKT2, ST6GAL2, RIMS1, CTNND1, SOX21,
LTBP2, BICRAL, THSD7A, PAK4, SEMA4F, ADGRL2, DYRK1B, TSN, CNKSR2, ZNF287, ST3GAL2, LYPD6, IST1, TK2, NRXN1, CASC3, FAM78A, FAM219A, PDE7B, PPM1A, FOXL2, ATP1B2, OSBPL6, ZC3H4, TMTC1,
GABRB3, MYCBP, ARL10, IFIT5, CPSF6, PIP4K2C, RASAL2, GDI1, FADS1, UBE2M, ARFGEF2, CCNT2, EGFLAM, CRKL, ANKRD12, PXN, NT5M, CRACD, GIGYF1, DYRK2, SYP, SHROOM3, ZNF280B, PIGM, SP3,
MANEAL, H3-3B, DCAF11, ARRB1, ENAH, EML1, WDR26, SIX4, LEPROT, KDM7A, MAP3K2, ASIC1, PPP2R2C, SEC61A1, NPAS2, TRPM4, RHOQ, KPNA6, OSBPL8, CREBZF, ZBTB41, SRF, CA7, ERRFI1, GALNT7,
IRGQ, SLC25A25, VCL, CBL, TNRC6B, AP1G1, KLC2, ABCG4, GLIS2, ARID5B, ERG, TMEM64, SFMBT2, DDHD1, CACUL1, THRB, SARM1, ZNF710, MGLL, CIT, IGSF11, CHTF8, PTPRE, ERC2, RLIM,
EPB41, MTDH, CPEB3, ABHD2, NR2C2, MDGA2, PUM2, SLC7A1, MAPKAPK3, PGR, GSK3B, ST8SIA4, CDC42SE2, GNE, AFF1, SRGAP3, SMAD2, ZNF286B, OPHN1, MAST4, ZNF148, DICER1, ELK4, GATC, PARD3B,
TMEM229B, ZNRF3, PEX26, ANKIB1, SLC25A36, TCF4, SMC1A, UNC80, TMEM127, UBN2, RAP2A, NDC1, VASH1, SNPH, ERGIC1, AKAP13, NALF2, ARNT, PEAK1, ARHGAP5, SHISAL1, MED1, RALGPS1, ATOH8, SRRM4,
FBXO32, STMN3, FRS2, MDGA1, FOXN3, PSKH1, GABRA4, ACVR2B, ARFGEF3, PLEKHO2, KITLG, CCDC50, NAA60, NEXMIF, ZC3H12B, ALDH4A1, CD2BP2, MICAL3, TOR1AIP2, MYOCD, YOD1, VAPA, PHF19, MTHFR, PURB,
MARK2, SMCR8, IFFO2, PSD3, SH3PXD2A, KATNAL1, MNT, PLXNA2, MTPAP, NPAS3, DCX, ADAMTS2, ASB1, PTGFRN

Link: http://www.targetscan.org/cgi-bin/targetscan/vert_70/targetscan.cgi?mirg=hsa-miR-4753-5p
